Organism: Rattus norvegicus
Source: miEAA, miRBase Seed family mature

microRNAs (1):
- rno-miR-16-3p

microRNA set: CCAAUAU
